Glycogenosis, Type IB
Rattus norvegicus, PathWhiz, Enrichment Map gene sets

Identifier: PW121893
Note: members projected from human orthologs

Genes (15):
- Gapdhs (glyceraldehyde-3-phosphate dehydrogenase, spermatogenic)
- Eno1 (enolase 1)
- Slc2a13 (solute carrier family 2 member 13)
- Galm (galactose mutarotase)
- Pank4 (pantothenate kinase 4)
- Cad (carbamoyl-phosphate synthetase 2, aspartate transcarbamylase, and dihydroorotase)
- Bpgm (bisphosphoglycerate mutase)
- Mpc1 (mitochondrial pyruvate carrier 1)
- Gpi (glucose-6-phosphate isomerase)
- Pck2 (phosphoenolpyruvate carboxykinase 2 (mitochondrial))
- Tpi1l2 (triosephosphate isomerase 1 like 2)
- G6pc3 (glucose 6 phosphatase catalytic subunit 3)
- Mdh2 (malate dehydrogenase 2)
- Aldob (aldolase, fructose-bisphosphate B)
- Fbp2 (fructose-bisphosphatase 2)
